Organism: Homo sapiens
Source: Harmonizome
Gene-disease associations curated from genetic association studies

## menopause, premature; primary ovarian insufficiency
disease cluster belonging to disease group unknown (Genetic Association Database)
Genes: MT-ATP6

## anodontia; developmental absence of tooth
disease cluster belonging to disease group developmental (Genetic Association Database)
Genes: PAX9

## basal ganglia diseases; dyskinesia, drug-induced
disease cluster belonging to disease group neurological (Genetic Association Database)
Genes: CYP2D6

## breast neoplasms; cell transformation, neoplastic; mammary neoplasms
disease cluster belonging to disease group cancer (Genetic Association Database)
Genes: CYP3A4

## myocardial infarct; thromboembolism, venous; c-reactive protein; stroke, ischemic
disease cluster belonging to disease group cardiovascular (Genetic Association Database)
Genes: CFH

## neoplasms, germ cell and embryonal; seminoma
disease cluster belonging to disease group cancer (Genetic Association Database)
Genes: HLA-DQA1, HLA-DQB1, HLA-DRB1

## adenocarcinoma; barrett esophagus; esophageal neoplasms;
disease cluster belonging to disease group cancer (Genetic Association Database)
Genes: CYP1A1, GSTM1, GSTP1, GSTT1

## coronary disease; coronary heart disease; postoperative complications
disease cluster belonging to disease group cardiovascular (Genetic Association Database)
Genes: APOE

## desmin-associated restrictive cardiomyopathy.
disease cluster belonging to disease group cardiovascular (Genetic Association Database)
Genes: DES

## cystic fibrosis; diabetes mellitus; pseudomonas infections
disease cluster belonging to disease group other (Genetic Association Database)
Genes: HFE

## multiple organ failure; systemic inflam response synd; systemic inflammatory response syndrome
disease cluster belonging to disease group unknown (Genetic Association Database)
Genes: APC

## calcinosis; diabetes mellitus, type 2; pancreatitis, chronic
disease cluster belonging to disease group unknown (Genetic Association Database)
Genes: CTSB, SPINK1, TCF7L2

## carcinoma, medullary; lymphatic metastasis; multiple endocrine neoplasia type 2a; thyroid neoplasms
disease cluster belonging to disease group cancer (Genetic Association Database)
Genes: RET

## stroke, lacunar
disease cluster belonging to disease group cardiovascular (Genetic Association Database)
Genes: FGB, IL6, PLAT

## atherosclerosis, coronary; lipoproteins
disease cluster belonging to disease group cardiovascular (Genetic Association Database)
Genes: ACAT2

## atrophy; gastritis; inflammation
disease cluster belonging to disease group unknown (Genetic Association Database)
Genes: MIF

## carboxylesterase 2 activity
disease cluster belonging to disease group unknown (Genetic Association Database)
Genes: CES1

## prostate-specific antigen levels
A PSA measurement is the quantification of prostate specific antigen typically in blood used in the diagnosis of prostate cancer. (Experimental Factor Ontology, EFO_0004624)
Genes: AR

## acquired immunodeficiency syndrome; substance abuse, intravenous
disease cluster belonging to disease group infection (Genetic Association Database)
Genes: VDR

## spinal cord diseases; spondylosis
disease cluster belonging to disease group neurological (Genetic Association Database)
Genes: APOE, VDR

## brain injury, chronic
Genes: ACE

## adenocarcinoma; gastrointestinal diseases; helicobacter infections; inflammation; stomach neoplasms; stomach ulcer
disease cluster belonging to disease group cancer (Genetic Association Database)
Genes: IL1RN

## apoplexy; carotid artery stenosis; carotid stenosis; hyperhomocysteinemia; stroke
disease cluster belonging to disease group unknown (Genetic Association Database)
Genes: GP1BA, ITGB3

## hemochromatosis; iron overload; pigmentation disorders
disease cluster belonging to disease group unknown (Genetic Association Database)
Genes: HFE

## body mass; glucose; insulin secretion
disease cluster belonging to disease group metabolic (Genetic Association Database)
Genes: GHRL

## septic shock; shock, septic
disease cluster belonging to disease group infection (Genetic Association Database)
Genes: ADRB2, IL6, IRAK1, MBL2

## atherosclerosis; cerebral infarction
disease cluster belonging to disease group cardiovascular (Genetic Association Database)
Genes: CYP1A1, GSTM1, GSTT1

## carcinoma, hepatocellular; carcinoma, squamous cell; cervical neoplasm; hepatitis b; hepatitis c; liver carcinoma; liver neoplasms; squamous cell carcinoma; uterine cervical neoplasms
disease cluster belonging to disease group cancer (Genetic Association Database)
Genes: CTLA4

## hiv infections; kidney failure, chronic
disease cluster belonging to disease group infection (Genetic Association Database)
Genes: CYP2B6

## brain neoplasms; meningioma; neurilemmoma
disease cluster belonging to disease group cancer (Genetic Association Database)
Genes: TP53


Collection: GAD Gene-Disease Associations
